nuclear envelope organization
Xenopus tropicalis, Gene Ontology annotations

A process that is carried out at the cellular level which results in the assembly, arrangement of constituent parts, or disassembly of the nuclear envelope.

Identifier: GO:0006998
Synonyms: nuclear envelope organisation
Parent terms: is a membrane organization; part of nucleus organization; part of endomembrane system organization
Child terms with annotated genes: nuclear membrane organization (18)
Aspect: biological process
Evidence codes: IBA biological aspect of ancestor; ISS sequence or structural similarity

Genes annotated directly (2):
- ctdnep1 (CTD nuclear envelope phosphatase 1): acts upstream of or within, ISS
- reep4 (receptor accessory protein 4): acts upstream of or within, ISS

Genes annotated directly: involved in, IBA (5):
- lmnb1 (lamin B1)
- lemd3 (LEM domain containing 3)
- lmna (lamin A/C)
- lmnb3 (lamin B3)
- lmnb2 (lamin B2)

Further genes annotated to more specific terms (17):
- ankle2 (ankyrin repeat and LEM domain containing 2)
- brox (BRO1 domain and CAAX motif containing)
- chmp2a (charged multivesicular body protein 2A)
- chmp4b (charged multivesicular body protein 4B)
- chmp4c (charged multivesicular body protein 4C)
- chmp5 (charged multivesicular body protein 5)
- chmp6 (charged multivesicular body protein 6)
- chmp7 (charged multivesicular body protein 7)
- nsfl1c (NSFL1 (p97) cofactor (p47))
- ppp1cc (protein phosphatase 1, catalytic subunit, gamma isozyme)
- spast (spastin)
- tmem43 (transmembrane protein 43)
- tor1a (torsin family 1, member A (torsin A))
- tor1b (torsin family 1, member B (torsin B))
- ubxn2a (UBX domain protein 2A)
- ubxn2b (UBX domain protein 2B)
- XB5759208 (protein brambleberry-like)
